cellular response to cadmium ion (GO:0071276)
Rattus norvegicus, miEAA, GO Annotations indirect mature

microRNAs (15):
- rno-let-7a-5p
- rno-let-7d-5p
- rno-let-7e-5p
- rno-miR-1-3p
- rno-miR-125a-5p
- rno-miR-126a-3p
- rno-miR-126a-5p
- rno-miR-132-3p
- rno-miR-17-5p
- rno-miR-290
- rno-miR-29b-1-5p
- rno-miR-338-3p
- rno-miR-350
- rno-miR-494-3p
- rno-miR-664-3p
